Organism: Homo sapiens
Source: Harmonizome dataset PFOCR Pathway Figure Associations 2023
Set type: pathway

Genes (7):
- BCR (BCR activator of RhoGEF and GTPase)
- CD2AP (CD2 associated protein)
- CDK3 (cyclin dependent kinase 3)
- DYRK1A (dual specificity tyrosine phosphorylation regulated kinase 1A)
- GSK3B (glycogen synthase kinase 3 beta)
- HIPK1 (homeodomain interacting protein kinase 1)
- VASP (vasodilator stimulated phosphoprotein)

Gene list: PMC1895816__F2
Identification of a Bcr-Abl kinase signature (Pathway Figure Optical Character Recognition, )
Study: PMC1895816
Link: https://pfocr.wikipathways.org/figures/PMC1895816__F2.html
